Organism: Homo sapiens
Source: Enrichr library Enrichr Users Contributed Lists 2020
Set type: gene lists contributed by users
Resource: https://maayanlab.cloud/Enrichr

Genes (49):
ACSS1, AMIGO2, APOE, BARHL2, C1QA, C1QB, C1QC, CBR3, CCDC51, CCL8, CCPG1, CDH3, CRACR2B, CXCL16, CYP2U1, DBX2, DDIT3, DUSP4, FCER1G, FOS, HEXB, HTR7, IER3, IFITM2, IFITM3,
IGSF5, IMPACT, IRS2, JUNB, LHX1, LMNA, LONP2, MS4A4A, MS4A4E, MSN, NDRG2, NXNL2, PLIN2, RAPGEF3, RHBDL3, RIPPLY2, SAT1, SLC35D2, SLC38A4, SPTBN2, TMEM158, TMSB4X, TRIM63, ZFP36

Set: High>2, high/low>2, p value is not considered.
